Organism: Homo sapiens
Source: ChEA3 tissue library, cervix
Content: genes co-expressed with the factor in samples of this tissue

Co-expressed genes (300):
KLHL26, ICAM3, FIS1, SLC17A8, UQCRHL, FGD5P1, MED19, CDC20B, RSPH10B2, PDE6B, IL12RB1, CT55, TBX6, OR8B7P, HEPACAM, UQCC4, SCNM1, MOGAT3, NEUROD1, MICOS13, ODAD3, TEDDM1, TRAPPC2B, VRK3, RNF122,
FFAR2, CRB1, CHCHD1, AICDA, CD33, SLC29A4, SRL, AC013470.6, TIMM10, LRRC27, FKBP9P1, RP11-217O12.1, PPARG, SLC22A2, DLX6, LIN52, AC010886.2, NDUFC1, FAM124A, KRTCAP2, S1PR2, ZNF836, SMAGP, RBFOX3, RPL21P135,
COX6B1, GJD2, ANKS1B, PCDHGA10, AFMID, NFKBIB, SLC60A2P1, PPIE, ICAM2, GDF5, PMF1-BGLAP, PODNL1, COPS7B, DAW1, NAGPA, ZNF688, BTN3A2, FRMPD1, ZSWIM1, ME2, TIMM21, GPLD1, PIGX, C9orf78, SLC26A4,
ARID3A, BPNT1, LYPD4, PPIL6, AGBL2, CDH7, RP4-569D19.5, ADAM5, ZNF414, NDUFA2, ANKS4B, U2AF1L4, RP11-38O23.4, RP11-451G4.2, SLC25A19, TMEM239, ZNF483, RP11-349N19.2, USP27X, RP11-154D6.2, RPL22P11, ECI1, SLC3A1, RSRC1, PEAK3,
TXN2, SHOX, C16orf54, RPSAP48, ZNF280B, KLK2, SAP30, TNNC1, AC002310.17, HTATSF1P1, KCNMB4, NIFKP4, CSMD1, WBP2NL, CACNA1D, UQCR11, MS4A4E, RP11-44M6.3, NUDT4B, NUDT4P2, RP11-354K4.1, MIX23, AC083899.1, ZSCAN22, CCDC170,
DOK2, CD3G, CLLU1, RP11-483G21.3, USF1, ITGAD, CTC-543D15.1, PCDHB11, RP11-475E11.9, ZCWPW1, RILP, CCL26, RHD, YWHAQP5, RP11-270M14.1, H2AJ, MED15P9, RANGRF, AC008686.1, AP1M1, KRT42P, RP11-350G24.2, LRRN2, NOG, ATP8A2,
ICA1L, ITPRIPL1, ADRB1, AC010468.1, LRRC4C, CADPS, RP1-34L19.1, MIR9-1HG, FLT3LG, SIX3, ZBTB3, RND2, COA3, RSPH10B, HOXA5, HIF3A, SPATA4, MAGIX, TIPE1, CABYR, ZNF333, RAB12, ISOC2, RPS3AP46, EIF3EP2,
RPL7AP66, GCM1, PCDH11Y, COX5B, NKX3-1, MKRN9P, RUNDC1, ZNF747, CSF2RA, RP11-1021N1.1, RP5-928E24.4, HS3ST3B1, LLNLF-187D8.1, RP5-994D16.11, STRIP2, MS4A10, GPR35, CD226, HMGN1P16, GAPDHP68, CH507-9B2.1, BCL10, ASPRV1, ETHE1, FGF8,
SLC35G5, PDE11A, EMCN, LRRC19, SLC25A48, POU2F3, TCEANC, PPARA, FOXB1, SPACA7, ATP5MC2P4, CTC-479C5.12, CBX3P9, CRPPA, ABC7-42404400C24.1, DAPL1, RP11-345J13.1, PHLDA2, BTBD7P1, CNR2, CNKSR2, OR2A2, CT45A8, RP1-203P18.1, RNF5P1,
RP11-638L3.4, DNAJB5P1, MYADML, CT45A9, ATP5MJ, PSG2, TMEM105, KRT18P36, MTX1LP, BCLAF1P2, ABC13-48559800H2.1, RP11-788M5.3, HABP2, DPP6, ZNF683, AC091493.1, GPM6B, TFAP4, DPF3, MYO3B, RDH5, ZNF792, SLC35F1, OPRK1, RND1,
DCAKD, FLYWCH2, FOXJ1, TRIM67, CEBPZOS, THRB, TRPM8, LMTK3, RPS2P45, FAM234B, AC005086.2, BTBD9, HMGB3P24, RP11-24B13.2, GNRHR2P1, KCNT1, RP11-347C12.3, FAM110D, NOSIP, RNASEH1, PSENEN, TPSB2, MRPS17P1, PDILT, SERAC1,
COPS9, UBE2D4, PPIAL4G, ZNF385D, KB-1980E6.2, ELAVL3, COMP, GNG3, NAA38, RPSAP6, IRX2, OTUD7A, MUC17, TBR1, B9D2, ZNF286B, ZNF66, NOVA2, CELF5, TSPOAP1, ZNF775, ASGR1, MRPS11, RP11-628J14.1, POLR2L

Transcription factor: NAIF1 (nuclear apoptosis inducing factor 1)
